Organism: Mus musculus
Source: miEAA, GO Annotations indirect mature

microRNAs (13):
mmu-miR-129-1-3p, mmu-miR-129-2-3p, mmu-miR-129-5p, mmu-miR-1896, mmu-miR-28b, mmu-miR-28c, mmu-miR-3064-5p, mmu-miR-3085-3p, mmu-miR-3110-5p, mmu-miR-3470b, mmu-miR-5101, mmu-miR-5125, mmu-miR-5133

microRNA set: TIM23 mitochondrial import inner membrane translocase complex (GO:0005744)
